# RP11-882G5.1

Organism: Homo sapiens
Source: miEAA, NPInter mature

microRNAs (3):
- hsa-miR-31-5p
- hsa-miR-190b-5p
- hsa-miR-190a-5p
